Organism: Homo sapiens
Source: Enrichr library GTEx Tissues V8 2023
Set type: genes expressed above or below average in a tissue or tissue sample
Resource: https://gtexportal.org/home/

Up-regulated or higher (100):
ADCYAP1R1, AHCYL1, AKAP5, ANKRD34B, ANKRD63, AQP4, ARPP21, C4orf50, CABLES1, CACNA1E, CACNG4, CAMKV, CDH4, CNMD, COCH, CPNE5, CTXN1, CYP46A1, DACT2, DLL3, DRD1, DRD3, DTNBP1, EFNB3, ETNPPL,
FAT3, GABRA4, GABRA5, GABRB1, GABRG1, GAD2, GLUD1, GNAL, GNG7, GPC5, GPR101, GPR143, GPR149, GPR27, GPR52, GPR6, HRH3, HTR1D, HTR2C, HTR6, IDNK, IMPG1, KCNA4, KCNH4, KCNIP1,
KCNK18, KCTD4, KIRREL3, KISS1, LAMP5, LHFPL1, LIX1, LRRC7, LRRTM1, LYPD1, MAPK4, MLC1, NCDN, NECAB2, NKAIN4, NPAS3, NR2E1, NTSR2, OPRK1, OTOF, PCDH11X, PDYN, PIANP, PLPPR1, POU3F4,
PRKCG, PTPN5, RESP18, RGS20, RGS8, RPRML, SH2D5, SHISA7, SIX3, SLC32A1, SLC9A6, SLC9A7, SOWAHA, SOX11, STON2, SV2C, SYNPR, TAC3, THRA, TMEM158, TTYH1, TUBB2B, VAX1, WNT1, WNT10B

Gene list: Brain - Nucleus Accumbens (Basal Ganglia) Female 60-69
